GO term: leukocyte activation
Species: Rattus norvegicus
Database: Gene Ontology annotations
Description: A change in morphology and behavior of a leukocyte resulting from exposure to a specific antigen, mitogen, cytokine, cellular ligand, or soluble factor.
Identifier: GO:0045321
Synonyms: immune cell activation; leucocyte activation
Parent terms: is a cell activation; is a immune system process
Child terms with annotated genes: follicular dendritic cell activation (2); leukocyte activation involved in inflammatory response (36); plasmacytoid dendritic cell activation (4); myeloid leukocyte activation (172); leukocyte activation involved in immune response (194); lymphocyte activation (529); leukocyte adhesive activation (1)
Aspect: biological process
Further genes annotated only to more specific terms: 650
Evidence codes: IEA electronic annotation

Genes annotated directly: involved in, IEA (8):
Prex1, Rasgrp1, Kit, Itgb2, Cd48, Itgb8, Ifnb1, Tlr4
